# primary ciliary dyskinesia 49

Organism: Rattus norvegicus
Source: Alliance of Genome Resources disease annotations
Evidence codes: IEA electronic annotation

A primary ciliary dyskinesia characterized by onset of recurrent respiratory infections, chronic cough, and bronchiectasis in early childhood due to defective ciliary clearance and male infertility due to defective flagellar morphology and function that has material basis in compound heterozygous mutation in the CFAP74 gene on chromosome 1p36. Situs abnormalities have not been reported.

Associated genes (1):
- Cfap74 (cilia and flagella associated protein 74): implicated via orthology, IEA based on CFAP74 (Hsa)

Identifier: DOID:0070762
Synonyms: CFAP74-related condition; CILD49; primary ciliary dyskinesia-49 without situs inversus
Parent terms: is a autosomal recessive disease; is a primary ciliary dyskinesia
